regulated exocytosis
Drosophila melanogaster, Gene Ontology annotations

A process of exocytosis in which soluble proteins and other substances are initially stored in secretory vesicles for later release. It is found mainly in cells that are specialized for secreting products such as hormones, neurotransmitters, or digestive enzymes rapidly on demand.

Identifier: GO:0045055
Synonyms: regulated secretory pathway
Parent terms: is a exocytosis
Child terms with annotated genes: synaptic vesicle exocytosis (39); calcium-ion regulated exocytosis (8)
Aspect: biological process
Evidence codes: IBA biological aspect of ancestor; IEP expression pattern; IMP mutant phenotype

Genes annotated directly (3):
- PICK1 (Protein interacting with C kinase 1): involved in, IEP PMID:19757495
- Rip11 (Rab11 interacting protein): involved in, IBA
- Swip-1 (Swiprosin-1): involved in, IMP (causally upstream of puparial adhesion) PMID:36727484

Further genes annotated to more specific terms (41):
Chc, Vap33, Hip14, alphaSnap, Snapin, Syn, Snap29, Scp1, Csp, gammaSnap2, comt, Rim, Nsf2, mth, Syt4, Sytbeta, Rop, Syx1A, Cadps, shi, gammaSnap1, stmA, Snap24, nSyb, Scamp,
Syt7, Vps45, Sytalpha, Snap25, unc-13-4A, mfr, Mctp, CDase, myd, Rph, unc-13, Syt1, Syngr, cpx, Fife, stac
